GANC (Homo sapiens): relations recorded in curated interaction databases

GANC interacts with FGFR1OP2 (IntAct/BioGRID) [PMID 26496610]; HP (BioGRID) [PMID 35831314]; SMC1A (IntAct/BioGRID) [PMID 26496610]; TTC1 (BioGRID) [PMID 33961781]; TTN (BioGRID) [PMID 35831314].